Gene set: frontal pole, right, superior aspect
Species: Homo sapiens
Database: Harmonizome dataset Allen Brain Atlas Adult Human Brain Tissue Gene Expression Profiles
Set type: tissue
Association: gene-tissue associations by differential expression of gene across tissues
Measurement: gene expression by microarray

High expression (1428):
GMPPA RUVBL2 TMEM115 MED16 KLK5 TBCD GPS2 TECPR1 DPH2 BCKDK PRTN3 GMPPB GPR137 EXD3 NUDT18 MRM3 NAA10 WDR24 ERI3 MAD1L1 LRSAM1 DMAP1 MRPS2 PHKG2 PPP5C
COG8 TRUB2 FADS3 GJD4 RNF123 SH3GLB2 USP20 CCDC124 IGSF8 LCMT1 CSPG4P2Y COL20A1 ATP6V0C FGF22 TARS2 AP2M1 THOP1 MPV17 MED15 GPN2 LOC100288570 BSG PRELID1P1 BAD TIMM17B
GRINA TFIP11 AP2S1 SNUPN FAM238C CDIP1 TPI1P2 KRT83 UBA1 PPFIA3 TMEM59L MYOM2 PMM1 CLDN20 PTCD1 SRM GBA1LP EOLA1 VPS25 H4C12 GTPBP6 BTBD2 C19orf47 SARS1 TCF25
ANGPTL8 SUPT5H ATG9A TRMT1 COPE FHL3 AP1M2 GPS1 EIF3C FZR1 CHMP2A ADCK2 GFUS CTSD PMPCA YIPF3 FSCN1 CD2BP2 FASTKD4 RUSF1 AP1B1 PICK1 DNM1 CAPNS1 NAA80
TRAP1 ERAL1 GPAA1 MCOLN1 JAG2 GET4 TNFRSF14 LOC440792 DENND6B PARP6 ARFIP2 PPIAL4A CUL9 FOSL1 ARHGDIG HTR3B PUF60 BYSL RMND5B TUBGCP4 ARMC6 SUV39H1 FKBP8 GPATCH3 YPEL5
GPRC5D NIT1 LOC388955 CLPTM1 DDRGK1 CRSP8P SIRT6 SLC29A4P1 NAXE ALPL DCTN1 NBAS PNMA6A DHX30 DNTTIP1 XPO5 KYAT1 SNX17 EXOSC5 GPR61 AKR1A1 SPG7 DCAF11 APEH PYDC2
PRKAR1B AP3B2 CLU COASY OTUB1 DDX51 PNMA8B PLD3 COMMD9 FOXRED2 SARS2 VAC14 GRK6 CLCN7 SGTA CERS4 GPI AARS1 PTRH2 TPGS1 SCYL1 TMEM132A XRCC6 ABCA3 MAPK8IP2
XAB2 VPS28 AP2A1 AGRN PTPRN GNG3 RRP1 PIN1 CSTPP1 ZMAT5 CTU1 FBXW9 RALY PTOV1 PIH1D1 U2AF1L4 TRAPPC1 GOSR2 BACC1 MRTO4 BCKDHA NLE1 NLRP3 ALKBH2 MZT2B
GNB2 UMODL1-AS1 PRRC2A TSLIG3C PIN1P1 ASH2L ABCB9 RNF24 PIGQ FLOT1 GIPC1 VPS16 PLPBP KATNB1 PMM2 GDPGP1 RNPEPL1 FIBP EIF1AD CHIT1 IFT122 CRELD1 ZNF358 MRPL38 SMUG1
AAMP PELP1 BCAS3 MTX1 ATG7 PSMF1 MRPL10 CRAT FLAD1 FAM3A UBXN6 DCTN2 CNPY3 THAP3 SPDEF PXMP4 RBM42 UROD CCDC22 SKIC2 EPN1 HTRA2 MOV10L1 MANBAL FBXO44
SPATA2 FARSA CHMP6 ANAPC15 BTBD6 IDH2 NDUFV1 GTF3C1 RER1 SMIM24 FOXRED1 DALRD3 C12orf43 TUBGCP2 MCRIP1 GDF1 CSNK2A2 SRR AMPD2 FAM50A MRPL4 CACNG7 GPC1 PRODH MOB2
MPND STARD3 C8G DHX8 LOC126170 MEA1 KRT5 UBC ANKRD16 PGD CLPB LCN15 SLC39A3 ANTKMT ADAP1 ABHD8 MAST1 ERCC1 STK25 ATP6V0D1 KHDC1 DGCR6L NAA11 CTSA CUL1
EIF3K POLRMT MVD CENPBD1P UQCRC1 RNF167 MAEL HGS UTP4 TAF6 MCRS1 FAHD2B PINK1 NABP2 SELENOW RFC2 TBCB HRAS MCM4 KRT86 ESS2 DGCR6 CHPF ALG1L1P MED27
NRDC BCAN SBF1 SAMD1 GDAP1L1 VPS11 RSPO1 DNPEP CCDC106 DDX41 GRK2 DBNL ARFGAP1 OCEL1 ADCK1 USP2 RAB3A NUDT2 SPTAN1 UBXN11 FBXW5 EGFL7 ARRDC1 CIAO3 DNAH1
GHDC TUBAP2 TRAPPC12 TRAPPC9 P2RY6 LOC407835 FBXL15 IMP3 USP30 CCDC149 CCL3 SEZ6L2 ADSL DBNDD1 CCL3L1 C1orf159 BAIAP2L2 PWP2 RUSC2 RAB4B GNB1L EPHB4 SHKBP1 GID4 RIC8A
MAP2K2 AIMP2 CCM2 TMEM186 PEX14 TGFBRAP1 NUDT14 CTU2 USE1 SLC35H1 SYT5 YPEL3 PGS1 HPS6 EVL RNF40 LAGE3 MRPS7 SH2D3C ATP13A1 MFGE8 ARL16 LY6E PNLDC1 PIP4P1
ZNF557 SNRPCP2 DCTN3 PPM1G RASA4CP ZNF436-AS1 CUTA TRPC4AP MAP7D1 SCAMP3 KLHDC3 ASL MLST8 MRPS18B CCDC24 TMEM161A GAK SLC25A11 SH3GL1 CKB WDR74 LINC00294 BRK1 LOC131055 BCS1L
PDXP AKAP8 TCOF1 PPIA ZSCAN29 PDE4A OTOGL ZDHHC16 RNF31 ASB2 MRPS18A RAD23A UBL7 TMEM203 GET3 OVOL2 FMNL3 NUTM2D TRPM2 TNNT2 SLCO2A1 TMEM205 MAPK12 POLR2E EHMT2
CRIP2 CYBC1 SLC33A2 MPV17L2 MRPL14 KIAA0319L MYL5 VPS4A OVGP1 KLHDC9 NUBPL ACADS SPTBN2 LZTR1 FAIM2 ERGIC3 AVPI1 MPI DCTPP1 NHP2 ASGR2 CLBA1 RTL10 STUB1 ASPDH
AGPAT2 PRR12 RAB40C CHRM1 ILK AP4M1 SLC29A1 LOC613038 DAGLB PLXND1 RAB5IF PSME3 NDUFA13 PNMA5 FSD1 RTP1 MON1A SHFL ZNF628 RIPOR1 GPKOW EHBP1L1 CYP1A1 PPP1R12C ATP5MJ
ANAPC2 POC1A LOC729313 FAHD2A MED8 TEX264 PNCK UBAP2 QTGAL PGAP6 ZFAND2A MCHR2 EMC8 FAM234B ADGRB1 NOS2 PPP1R13B BLOC1S3 TNFSF13B RNF220 UBE2D2 LYPD8 PLA2G6 TANGO6 TBC1D25
MRPL54 LOC100287015 PARK7 ANKRD34A KIF24 PHF23 DRD4 NDUFA11 SYNGR3 BBS1 CFAP410 DHRS7B MTCH1 SLC39A4 ATP13A2 CAMSAP3 POMZP3 EIF4G1 ZFYVE21 PDZRN3 SGSM3 CYP46A1 CLUL1 DECR2 HECTD3
PPP1R26 SHISA4 PUSL1 ABCF2 MRPL18 ZNF7 GBF1 MDP1 LRFN3 EIF3G COX8A SLC35B1 CRYBG2 PMS2P9 TUBG2 SLC29A4 TUBB4A SPPL3 METTL2B TMEM121 VKORC1L1 UNC5CL PSMG3 TTYH1 WDR13
MRPL28 STIM1 DOC2A POU2AF3 NSFL1C BOLA1 EFCAB6 LETMD1 TMEM222 AP1M1 RNF215 ADPRS INHA CMTM4 SRRD SNHG11 ASMTL DRG2 DTX1 CDC34 PRAP1 TRMU SHC2 P2RX6P ZER1
SPRN ATG101 NKPD1 DVL3 NUP214 SLC25A18 ZBTB17 METTL26 ADAMTSL2 ACOX3 FES GSTZ1 ENO1 FAF1 PPIAP31 CIDEC MUM1 OTUD5 SMPD1 PRECSIT CEBPA-DT SLX1A VPS52 NFS1 LONP1
NUDT22 TOMM6 P2RY11 OR8B3 RCN3 BRF2 ZMYND19 CRYBB2P1 NME2 RUNDC3A LRRC73 ATG4B DHRS11 ANKHD1-EIF4EBP3 SLC67A1 FGF18 GPT2 LMF1 PPP1R15A HMG20A ABCB8 QARS APLP1 COMMD4 TNFRSF11A
FHIP1B TACO1 NOSIP SEMA4F DVL1 TERF2 NR1H2 ATP6AP1 PRPF31 MLF2 ABCF3 TSSC4 NCAPH2 DORIP1 FBXO40 UBL5 SRP68 EFTUD2 CTSB SAMM50 RPA2 DENND3 FRMPD2 MRPL40 NDUFS8
MMAB CIZ1 CDK5RAP1 FAM228A COPRS LSM4 TOPBP1 CHID1 ATP5MF ITPK1 PI4KAP2 DNPH1 INO80E GPRIN1 ZDHHC4 NDUFA9 ZNF691 GALE GSK3A GAS2L1 FLJ16124 HIGD2A ODC1 PAF1 SLC27A4
KIF22 HACL2 RMDN3 DCAF7 TPI1 PNMA3 SERINC3 DUS2 HOOK2 SLC25A48 NME1 F8A1 NOXA1 KLHDC4 SATB2-AS1 NCBP2AS2 DBN1 DHX58 BLOC1S1 TEDC1 BRD8 AURKAIP1 KRTAP5-4 PELI3 PSMB6
SMG5 SSBP3 TP53I13 C1QTNF6 PDE6H RTN2 GBA1 HAGHL BAP1 NECTIN1 ACSF3 HSPBP1 LOC100287869 STAP2 DTL NDEL1 PEX11B B3GAT3 EEF1A2 FXYD6 FBF1 ABCF1 WDR45 ST6GAL1 RSPH10B
RNF208 MYLIP ACOT2 ENTPD6 GAMT ANKRD9 NTHL1 RNASEK SUGP1 KCTD13 SERPING1 C16orf95 MRPS26 STOML1 GDI1 CDK10 TMEM8B GDE1 CIDECP1 MFSD12 ECHS1 UBA7 PSMC3 ROR2 NQO2
SLC2A6 MECR CNIH2 AP2A2 SERF1A ATP6V0B TSNAXIP1 ARF5 LYZL4 UNC119 INF2 CFL1P1 EDC3 SEC14L2 CES4A LOC344967 RANGAP1 IL6R CYTH2 COA1 NKIRAS2 HSD11B1L FETUB NSDHL PARP3
LOC642661 ZNF497 PSMG3-AS1 NUMBL ZWINT IMP4 PPIL2 PRRT1 NAT14 NECAB3 OPRL1 ARHGEF18 FGFBP2 NFKBIE NDUFS3 MGMT NOP2 RUNDC1 UBE2MP1 WDR18 RHCG SERHL RASAL1 PLAC8L1 TWIST2
CLTA LYRM4 CST3 FOXP4 ADGRL1 SMYD5 VCX LRP5 TNFAIP1 MICAL1 HCAR3 MICOS13 NCOA1 TRIM54 GSS MED9 TSPAN17 UBALD1 HERC6 PMVK TMEM53 MAP2K5 ACOT8 PRADC1 PDE8B
ACAD9 ZSWIM7 NUDT4 NFKBIB UBE2QL1 PTGES2 CYB5D2 COL5A3 ANKRD13D SAPCD1 ZGRF1 TBL3 CNNM1 GABBR2 SNAP47 LRFN2 DDX49 TIPE1 CIB1 NTMT1 DIPK1B DMAC2 ZKSCAN5 ATP5PF DDB1
NCLN TMEM198 ADGRE2 CTSH POM121L8P EIF3CL ROGDI RS1 SVOP SYT13 PLXNA1 ZNHIT3 EIF6 NR2F6 MBD3 TM9SF4 CMAHP TMEM9 BLTP2 DDOST ANAPC5 NPLOC4 LOC100132356 TRIM45 HMOX2
PKNOX2 NEDD8 LTBP4 ATP6V1B1 PLEKHM2 ABCA2 BNIP1 SLC61A1 LOXL3 LRRC24 LOC342541 STARD10 KIF1A EXOC7 RRP9 GPX1P1 SNCB CATSPERZ PPP3CA-DT CYP2D6 SCAND1 DUSP2 CSNK2B MRPL36 GAS2L2
DGAT2 ANKRD24 ZNF142 TUBA1A ZGPAT MDH2 HMBS TMEM234 NDUFAF1 CHST1 EIF4ENIF1 ELOB ACAA1 ABCC11 DBH C6orf89 RABEPK UCN DEDD2 ANXA8 RAP1GAP RXRB RTL8A VSIG4 KIF21B
EIF2B2 ARL6IP4 ARHGAP35 RPS6KL1 IRAG1-AS1 URM1 RTL6 CRB2 EXT2 STX5 ZNRD2 CDK5 LOC100287590 MORN3 TRAPPC5 GUCY2GP TUFM ARSA HTT PTPN23 PTPN9 PSMA6 SCAP GCDH UFC1
ZNF517 MEIS3 AP5S1 TVP23A DYRK1B DSN1 CTAGE9 SKIDA1 TMEM18 PEX16 CEP170B BCL2L1 VPS26B MIF4GD DHX37 SCG3 HAPLN3 HEXA AMDHD2 AIFM3 TLCD1 TLR7 RAC1 CLN6 ZDHHC11
SUPT6H POP4 MICALL2 CHTF8 TIMM10 RRP12 ARL10 RAD51D CRYBB1 EIF3F GSTO1 USP5 SMKR1 LGALS7B PITPNM3 PSME3IP1 SOWAHB DAPK2 KLC2 AMZ2 NIPSNAP1 H4C13 MEN1 CLIP2 THTPA
PRKN PRDX2 GRIN1 EHD2 RPSAP52 HAX1 RNF214 ATG13 SPINK9 PSMB5 CENPBD2P GPA33 FKBPL HGSNAT CCDC86 RTL8C KLHL26 TMEM160 CLTB PGAM1P8 RAB11FIP3 LIN7B TOMM40 FMNL1 DDT
UROS SLC38A7 EXOSC1 TMEM208 OAZ2 EHD3 TMEM38A CCDC137 UNC5A CIAO1 PALM AP5Z1 MAF1 ARL2 BIN3 PPP1CA EGLN2 JMJD4 APBB3 KIFAP3 TMED1 LOC145783 AZIN2 PDCD2L TMEM223
EMX1 FBXL18 H4C11 SCAMP4 SPMAP2 SMAP2 PRH2 CCNQ REXO1 CAD SEPTIN5 KHDC1L PLEKHJ1 COX6A1 PEBP1 ZNFX1 TACC1 KLC1 HSPA12B CA1 AACS SLCO4A1 KIF19 ZFTRAF1 GRM3
B4GALNT1 RHBDF1 CTAGE4 RRAGA PGAM1 ADGRA1 MEDAG ITPA PGAM5 MOK DYNC1I1 ZNF622 KIAA1671 IQGAP3 MAP1LC3A BUD31 NUDCD3 PKM FNIP2 HGFAC SNHG20 POLR2G USP19 GOLGA1 GRAMD4
RUSC1 MIR7-3HG PRSS16 RHOV UBE3D TNFSF12 ATP6V1E2 TRAPPC6A GNAI2 MGRN1 MAST3 SLC66A2 RPL28 SAPCD2 AARSD1 PRRC2B KLHL35 HARS1 IKBKG HDDC3 FAM86DP ZNF584 SMIM1 DNAJA1 GPR162
NTRK3 SLC12A8 NFIC TTC23 LOC100128775 CFL1 DDX42 TMEM130 LOC729859 CSNK1E ORC3 RSPH3 STYK1 WNT10B PPP2R3C KIFC2 ZFR SNU13 PER1 CACNB3 PRKD2 PCCB VDAC1 FAM32A ZDHHC22
THPO EMID1 DHX36 D2HGDH COX15 NCDN ACTR1A HS1BP3 ADD1 PEX6 PC CDC37 POLL NDUFS2 COG1 FCHO1 TTTY4B ATP5MK CSRNP1 RIMS3 TIRAP CC2D1A RAPGEF1 FBLN7 MAPK3
COMMD1 CSAD MYH7B POMGNT1 PAPSS2 SH2B1 RGS12 RNF26 ADCK5 DRC1 OSCP1 DUSP6 MRPS23 SMPD4 PCYT2 TTF1 PCED1A UBE2M GSTT2 EDF1 LGI4 ECE1 WDR54 ANKRD13B CCAR2
NCKIPSD ARPC2 USF1 GGCX RGS6 PNOC TMEM94 PLA2G4C HDAC11 ACOT7 MIEN1 FXR2 NFKBIL1 TESK1 GRHPR ANKRD46 UBR4 PEF1 BASP1-AS1 BEAN1 IVD LOC643630 TWF2 CHRND CASQ1
CAPN12 TMEM54 FHIP2A FREM3 TBC1D2 CCDC196 CA11 ST3GAL1 ADISSP VWCE HAGH LOC728327 LOC148430 DNAJB12 WDR46 TEDC2 CCL4 ABHD12B GGA3 ADAMTS10 POTEKP HIRIP3 ANKRD13C-DT HR SYCE3
TXN2 NMU CCDC51 CORO1A CPSF4 CYP2D7 ART3 CD3G TMPRSS9 CUEDC2 AGBL1 YKT6 NELFB APBB1 CORO7 TKFC STMN1 CCND3 ZBTB16 POGK CUTALP ADGRB2 PPP1R21 ADM5 STRN4
SNTA1 LOC440895 KANSL3 SMIM29 BRME1 THEM6 ERG28 TUBA4A PCARE RLBP1 TYRO3 PSMD7 EXOSC4 CUX2 CBX4 NMNAT3 FTH1P14 RAB34 GALNT17 PWWP2B DEPDC4 RAB3IL1 RTCB LOC646548 NBL1
NPM2 CNTN5 GABARAPL1 FNDC10 ATP5MC2 TAF9 CHLSN CCS ZBTB48 TNFRSF18 SLIRP CAPN1 NR2C2AP ECSIT BRSK2 FBXO6 EARS2 ATP6V1F SPRYD3 ATP5F1B PRSS12 SGSM2 IFT27 FAM90A12 SBNO2
TGM2 PPP1R1B LMF2 GRB2 PTPMT1 C22orf39 FIZ1 ABHD17AP4 KXD1 LOC644172 SFTPD CCHCR1 C19orf53 ZFYVE1 FLJ37035 PAOX BABAM1 FIS1 CHCHD5 METTL6 PPRC1 TSR2 CIAPIN1 DAG1 KCNN1
HS3ST3B1 RASD2 PNKD AMPH TMEM39B CTNS ANKRD54 ERICH6 EXOC3-AS1 C2CD4D ME3 SLC17A7 PES1 LYPLA2 CHPF2 WFDC2 TMOD4 IQSEC1 MGLL NARF CFAP46 ACTR1B AFAP1L1 TSEN34 SPATS2
QRSL1 FAM110C LOC389895 CFAP20 TAX1BP3 TSR3 WRAP53 P2RX6 PHYHIPL MPP2 ANAPC11 SCRN2 CHMP1A DDX28 NME2P1 MYO15A MRPL41 NCALD VPS37C COL23A1 NDUFB3 SDAD1 HARBI1 ACOT4 HAPLN4
SPATA33 CPNE1 GIT1

Low expression (193):
LOC439951 ARMC1 MC5R KRT85 MGA OR4A15 FAM9B HNRNPK HFM1 SPI1 CIROZ FOXN4 GCK OR10A4 ANKRD22 NOX5 CXCL1 PSPC1 NUDT12 CILP LINC00334 FBXL21P NR1I3 DEFB129 ADH4
PI3 LOC644450 MAB21L3 OR2M7 HMX2 BHLHE23 IRX4 LOC732272 KRT78 KCNK17 HAND2 CCDC126 VSX1 ARHGAP27P1 ZNF354C CPS1-IT1 HMGB3P30 KRT3 ZNF840P CR2 CDKN1A NUDT19 CD209 KCTD14 NEBL
COL3A1 HTR3C SLFNL1 OR2A2 C20orf144 WFDC5 SFN SPANXA2-OT1 LINC02913 ALG11 ADAMTS18 RBAKDN PCDHGA7 TREX2 SPDYE2 RFX7 OR6C74 RCOR3 PRR15 SEMG2 RRH VSIG10L PLIN4 UFM1 OPN1MW
AURKC KLK4 TNNI1 CST7 FMO5 IL26 WNK4 GKN1 MAGEA2 IFT56 PCNX4 COX8C CD300LB KRTAP10-9 PIK3AP1 ZNF224 RAX LINC02078 KDM2A SHOX CCDC40 CASP16P IRAK2 NKAPL KRTAP4-11
JADE3 LOC284648 CFAP65 B3GNT8 HLA-F-AS1 LOC441228 TMEM252 SIGLEC17P CTBP1-DT C10orf62 FUT2 SCGB2B2 NTN3 SLC35G3 FASTKD5 KAAG1 UBE2DNL NKX2-5 ATP1B4 RFX1 EOMES SLMAP SYCP3 TNFAIP8 RAB2B
LRRC37A16P C6orf15 CCN4 MROH5 HERC3 SCYL2 ZBTB49 USP27X-DT OSTCP1 ADGRG2 ENTPD5 MYBPC2 PRRG2 LRRFIP2 IL17RE KRTAP1-3 UTF1 ISX ROCK1 ALPG PGBDF MTERF3 DYTN YIPF4 CATSPER4
OR8J1 CASP8 TSPAN11 NAP1L1 GSTA2 MYL11 AKR1B10P1 RCC1 FCF1 FSD2 DERL1 PIK3R5 LINC00632 LINC00304 ZSWIM8 ZFPM1 ZNF788P FOXD3 GPR179 NEUROG1 GPRIN3 ZNF83 RORC LCE2D FLJ11292
LOC284926 FLJ45482 SASS6 DENND2C KRTAP5-9 WT1-AS NAA15 OR4N2 LOC100131582 HNRNPU KLK3 BMS1P1 FTMT CCDC66 OR8H2 SUN5 ZNF525 LRRC63
